PMC9052432-szac008 Suppl Supplementary Table s4.docx-26-TSHZ2 1 TSHZ2
Homo sapiens, Enrichr library Rummagene transcription factors

Study: PMC9052432
Set type: gene sets mined from supplementary tables of open-access papers
Resource: https://rummagene.com/

Genes (71):
- AGT (angiotensinogen)
- AIPL1 (AIP like 1 HSP90 co-chaperone)
- C1QL1 (complement C1q like 1)
- CD9 (CD9 molecule)
- CEBPD (CCAAT enhancer binding protein delta)
- CENPF (centromere protein F)
- CLU (clusterin)
- CRYAB (crystallin alpha B)
- CST3 (cystatin C)
- CYP1B1 (cytochrome P450 family 1 subfamily B member 1)
- CYP26A1 (cytochrome P450 family 26 subfamily A member 1)
- DAPL1 (death associated protein like 1)
- DCT (dopachrome tautomerase)
- DEK (DEK proto-oncogene)
- DIO3 (iodothyronine deiodinase 3)
- EGR1 (early growth response 1)
- FOS (Fos proto-oncogene, AP-1 transcription factor subunit)
- GFAP (glial fibrillary acidic protein)
- GNB3 (G protein subunit beta 3)
- GNG5 (G protein subunit gamma 5)
- GNG5B (G protein subunit gamma 5B)
- GOLIM4 (golgi integral membrane protein 4)
- GPC3 (glypican 3)
- GSTP1 (glutathione S-transferase pi 1)
- H4C1 (H4 clustered histone 1)
- H4C11 (H4 clustered histone 11)
- H4C12 (H4 clustered histone 12)
- H4C13 (H4 clustered histone 13)
- H4C14 (H4 clustered histone 14)
- H4C15 (H4 clustered histone 15)
- H4C16 (H4 histone 16)
- H4C2 (H4 clustered histone 2)
- H4C3 (H4 clustered histone 3)
- H4C4 (H4 clustered histone 4)
- H4C5 (H4 clustered histone 5)
- H4C6 (H4 clustered histone 6)
- H4C8 (H4 clustered histone 8)
- H4C9 (H4 clustered histone 9)
- HMGB2 (high mobility group box 2)
- HMGN2 (high mobility group nucleosomal binding domain 2)
- HOPX (HOP homeobox)
- ID3 (inhibitor of DNA binding 3)
- IFITM2 (interferon induced transmembrane protein 2)
- IFITM3 (interferon induced transmembrane protein 3)
- IGFBP2 (insulin like growth factor binding protein 2)
- MDK (midkine)
- METRN (meteorin, glial cell differentiation regulator)
- MGST1 (microsomal glutathione S-transferase 1)
- NMB (neuromedin B)
- NRL (neural retina leucine zipper)
- PDE6H (phosphodiesterase 6H)
- PDLIM3 (PDZ and LIM domain 3)
- POSTN (periostin)
- PTN (pleiotrophin)
- RPL13A (ribosomal protein L13a)
- RPL27A (ribosomal protein L27a)
- RPS20 (ribosomal protein S20)
- RPS6 (ribosomal protein S6)
- S100A10 (S100 calcium binding protein A10)
- SAT1 (spermidine/spermine N1-acetyltransferase 1)
- SERPINI1 (serpin family I member 1)
- SFRP2 (secreted frizzled related protein 2)
- SOX2 (SRY-box transcription factor 2)
- SPARCL1 (SPARC like 1)
- TMPO (thymopoietin)
- TOP2A (DNA topoisomerase II alpha)
- TRH (thyrotropin releasing hormone)
- UNC119 (unc-119 lipid binding chaperone)
- VGF (VGF nerve growth factor inducible)
- VIM (vimentin)
- ZFP36L2 (ZFP36 like 2 zinc finger CCCH-type)
